GO term: filopodium membrane
Species: Canis lupus familiaris
Database: Gene Ontology annotations
Description: The portion of the plasma membrane surrounding a filopodium.
Identifier: GO:0031527
Parent terms: is a cell projection membrane; part of filopodium
Aspect: cellular component
Evidence codes: IEA electronic annotation; ISS sequence or structural similarity

Genes annotated directly (1):
- PDPN (podoplanin): located in, ISS; IEA

Genes annotated directly: located in, IEA (9):
- ANTXR1 (ANTXR cell adhesion molecule 1)
- FZD9 (frizzled class receptor 9)
- GAP43 (growth associated protein 43)
- ITGA3 (integrin subunit alpha 3)
- ITGAV (integrin subunit alpha V)
- MYO10 (myosin X)
- PALM (paralemmin)
- SYNE2 (spectrin repeat containing nuclear envelope protein 2)
- VASP (vasodilator stimulated phosphoprotein)
